NTM-IT
Homo sapiens, Enrichr library lncHUB lncRNA Co-Expression

Set type: genes whose expression correlates most with the named gene across public RNA-seq samples
Resource: https://amp.pharm.mssm.edu/lnchub/

Genes (100):
ADAM30 ASPNAT BECN2 C20orf173 CATSPER4 CBLL2 CCDC182 CCT8L2 CDCP2 CENPVL3 CRIP2 CSTL1 DUSP21 EFCAB8 ERICH6 FAM236C FBXW12 FGFRL1 FNDC11 GARIN6 GOT1L1 GPR148 KRTAP10-11 KRTAP12-2 KRTAP12-3
KRTAP23-1 KRTAP6-3 LINC02914 NFILZ OR10C1 OR10G3 OR10K1 OR10K2 OR10P1 OR10V1 OR10W1 OR11L1 OR13C8 OR1A1 OR1A2 OR1G1 OR1K1 OR1M1 OR1N2 OR2AT4 OR2B11 OR2F2 OR2G2 OR2G3 OR2G6
OR2M7 OR2S2 OR2T2 OR2T27 OR2T3 OR2T34 OR2T35 OR2T7 OR2Z1 OR4C12 OR4C5 OR4D11 OR4D5 OR4D9 OR4X1 OR51I2 OR51V1 OR52A1 OR52B2 OR52B6 OR52L1 OR52M1 OR5BS1 OR5C1 OR6K6
OR6M1 OR6Q1 OR6S1 OR6T1 OR6Y1 OR8B12 OR8H2 OR8K1 OR8U3 OR9Q1 OR9Q2 P2RX3 PROP1 PUF60 RPL7A SLC36A3 SPMAP1 SUN5 TAS2R39 TEX44 USP17L5 WNT7A ZCCHC13 ZIM3 ZNRF4
